RAVER1
Homo sapiens, miEAA, NPInter mature

microRNAs (30):
- hsa-miR-124-3p
- hsa-miR-138-2-3p
- hsa-miR-149-3p
- hsa-miR-1910-5p
- hsa-miR-223-3p
- hsa-miR-224-3p
- hsa-miR-29b-2-5p
- hsa-miR-3150a-3p
- hsa-miR-3175
- hsa-miR-361-3p
- hsa-miR-370-3p
- hsa-miR-422a
- hsa-miR-4261
- hsa-miR-4270
- hsa-miR-491-3p
- hsa-miR-494-3p
- hsa-miR-495-3p
- hsa-miR-506-3p
- hsa-miR-512-3p
- hsa-miR-520g-3p
- hsa-miR-520h
- hsa-miR-545-3p
- hsa-miR-548a-3p
- hsa-miR-548e-3p
- hsa-miR-548f-3p
- hsa-miR-593-3p
- hsa-miR-608
- hsa-miR-654-3p
- hsa-miR-762
- hsa-miR-939-5p
